glutamate:sodium symporter activity
Caenorhabditis elegans, Gene Ontology annotations

Enables the transfer of a solute or solutes from one side of a membrane to the other according to the reaction: glutamate(out) + Na+(out) = glutamate(in) + Na+(in).

Identifier: GO:0015501
Synonyms: sodium/excitatory glutamate symporter activity
Parent terms: is a amino acid:sodium symporter activity; is a sodium:dicarboxylate symporter activity
Aspect: molecular function
Evidence codes: IBA biological aspect of ancestor; ISS sequence or structural similarity

Genes annotated directly (1):
- eat-4 (Major facilitator superfamily (MFS) profile domain-containing protein;putative vesicular glutamate transporter eat-4): enables, ISS PMID:9870947

Genes annotated directly: enables, IBA (6):
- glt-1 (Excitatory amino acid transporter)
- glt-3 (Putative sodium-dependent excitatory amino acid transporter glt-3)
- glt-4 (Amino acid transporter;Putative sodium-dependent excitatory amino acid transporter glt-4)
- glt-5 (Amino acid transporter)
- glt-6 (Putative sodium-dependent excitatory amino acid transporter glt-6)
- glt-7 (Amino acid transporter)
